Phenotype: abnormal fibula morphology
Species: Mus musculus
Database: Mouse Genome Informatics, Mammalian Phenotype annotations of single-gene genotypes
Description: any structural anomaly of the lateral and smaller bone of the lower limb
Identifier: MP:0002187
Parent terms: is a abnormal hindlimb zeugopod morphology; is a abnormal limb long bone morphology
Child terms with annotated genes: long fibula (1); short fibula (23); bowed fibula (10); absent fibula (8); increased diameter of fibula (5)

Genes whose perturbation gives this phenotype (28):
- Aff3 (AF4/FMR2 family, member 3): Aff3<em1Andg>/Aff3<em1Andg> PMID:33961779
- Gy (gyro deletion region): Gy/Y PMID:3460077
- Foxc1 (forkhead box C1): Foxc1<ch>/Foxc1<ch>
- Fmn1 (formin 1): Fmn1<ld-3J>/Fmn1<ld-3J>; Fmn1<ld-TgHD>/Fmn1<ld-TgHD> PMID:2997621
- Dbf (doublefoot): Dbf/Dbf<+> PMID:9062079
- Sik3 (SIK family kinase 3): Sik3<tm1a(EUCOMM)Hmgu>/Sik3<tm1a(EUCOMM)Hmgu>
- Zbtb16 (zinc finger and BTB domain containing 16): Zbtb16<tm1Ppp>/Zbtb16<tm1Ppp> PMID:10835630; Zbtb16<7t>/Zbtb16<7t> PMID:20338044
- twl: twl/twl PMID:10700192
- Hoxd12 (homeobox D12): Hoxd12<m1Hsj>/Hoxd12<m1Hsj> PMID:19108020
- Lnpk (lunapark, ER junction formation factor): Lnpk<Ul>/Lnpk<+>; Lnpk<Ul>/Lnpk<+> PMID:2338491
- Gdf5 (growth differentiation factor 5): Gdf5<bp-H>/Gdf5<bp-H> PMID:5949834
- Col1a1 (collagen, type I, alpha 1): Col1a1<Aga2>/Col1a1<+> PMID:18248096
- Tent5a (terminal nucleotidyltransferase 5A): Tent5a<em1(IMPC)Ccpcz>/Tent5a<em1(IMPC)Ccpcz>
- Ror2 (receptor tyrosine kinase-like orphan receptor 2): Ror2<tm1Gdy>/Ror2<tm1Gdy> PMID:10700181
- Hoxa11 (homeobox A11): Hoxa11<tm1Ssp>/Hoxa11<tm1Ssp> PMID:7902826
- Tbx4 (T-box 4): Tbx4<tm1.1Kng>/Tbx4<tm1.1Kng> PMID:18579682
- Grem1 (gremlin 1, DAN family BMP antagonist): Grem1<ld>/Grem1<ld>
- Smpd3 (sphingomyelin phosphodiesterase 3, neutral): Smpd3<tm1Wst>/Smpd3<tm1Wst> PMID:15764706; Smpd3<fro>/Smpd3<fro> PMID:8456819
- Zmpste24 (zinc metallopeptidase, STE24): Zmpste24<tm1Sgy>/Zmpste24<tm1Sgy> PMID:12235369
- Fbn2 (fibrillin 2): Fbn2<em1(IMPC)Rbrc>/Fbn2<em1(IMPC)Rbrc>
- Pitx1 (paired-like homeodomain transcription factor 1): Pitx1<tm1Jdr>/Pitx1<tm1Jdr> PMID:12441290; Pitx1<tm1Rsd>/Pitx1<tm1Rsd> PMID:10049363
- Vdr (vitamin D (1,25-dihydroxyvitamin D3) receptor): Vdr<tm1Ska>/Vdr<tm1Ska> PMID:9241280
- Bmp5 (bone morphogenetic protein 5): Bmp5<se>/Bmp5<se> PMID:7710253; Bmp5<se>/Bmp5<se> PMID:24539717
- Fgfr3 (fibroblast growth factor receptor 3): Fgfr3<tm1Led>/Fgfr3<tm1Led> PMID:8601314
- Fgf18 (fibroblast growth factor 18): Fgf18<tm1Sjt>/Fgf18<tm1Sjt> PMID:11937494; Fgf18<tm1Dor>/Fgf18<tm1Dor> PMID:11937493
- Hoxa13 (homeobox A13): Hoxa13<tm1Ipc>/Hoxa13<tm1Ipc> PMID:8898214; Hoxa13<tm2Ipc>/Hoxa13<tm2Ipc> PMID:8898214
- Cyp27b1 (cytochrome P450, family 27, subfamily b, polypeptide 1): Cyp27b1<tm1b(EUCOMM)Hmgu>/Cyp27b1<tm1b(EUCOMM)Hmgu>
- Lrrk1 (leucine-rich repeat kinase 1): Lrrk1<tm1b(KOMP)Wtsi>/Lrrk1<tm1b(KOMP)Wtsi>

Further genes annotated to more specific terms (30):
Bpnt2, Rspo2, Fgf9, Tbx3, Ryk, Tba, Fstl1, Gli2, Il6st, Cxxc5, Ihh, Phospho1, Dh, Rgsc216, Wnt7a, Vkorc1, Nabp2, Gli3, Phex, Evc2, Ccn2, Col2a1, Prrx1, Nppc, tch,
Gpc6, Pcsk5, Ift172, Shh, Smoc1
